Organism: Aspergillus nidulans FGSC A4
Source: Gene Ontology annotations
Aspect: biological process
Evidence codes: IBA biological aspect of ancestor; IEA electronic annotation

Genes annotated directly (3):
- ANIA_04620 (uncharacterized protein): involved in, IBA
- ANIA_10527 (putative trimethyllysine dioxygenase TmlH): involved in, IBA; IEA
- ANIA_07568 (putative Gamma-butyrobetaine hydroxylase subfamily): involved in, IBA

GO term: carnitine biosynthetic process
The chemical reactions and pathways resulting in the formation of carnitine (hydroxy-trimethyl aminobutyric acid), a compound that participates in the transfer of acyl groups across the inner mitochondrial membrane.
Identifier: GO:0045329
Synonyms: carnitine anabolism; carnitine biosynthesis; carnitine formation; carnitine synthesis; vitamin Bt biosynthesis; vitamin Bt biosynthetic process
Parent terms: is a amino-acid betaine biosynthetic process; is a carnitine metabolic process
